Organism: Homo sapiens
Source: Enrichr library Reactome 2022
Set type: genes taking part in a curated pathway
Resource: https://reactome.org/download-data

Genes (15):
ERBB2, NRAS, GRB2, PIK3CA, PIK3R1, CDC37, ERBIN, EGFR, PLCG1, SHC1, HRAS, EGF, PIGU, HSP90AA1, SOS1

Set: Signaling By ERBB2 ECD Mutants R-HSA-9665348
